Organism: Schizosaccharomyces pombe
Source: Gene Ontology annotations
Aspect: molecular function
Evidence codes: EXP inferred from experiment; IBA biological aspect of ancestor; IEA electronic annotation

Genes annotated directly (1):
- rki1: enables, EXP (part of pentose-phosphate shunt, non-oxidative branch) PMID:9872416; IEA; IBA

GO term: ribose-5-phosphate isomerase activity
Catalysis of the reaction: aldehydo-D-ribose 5-phosphate = D-ribulose 5-phosphate.
Identifier: GO:0004751
Synonyms: 5-phosphoribose isomerase activity; D-ribose 5-phosphate isomerase activity; D-ribose-5-phosphate aldose-ketose-isomerase activity; D-ribose-5-phosphate ketol-isomerase activity; pentose phosphate isomerase (PPI); phosphopentoseisomerase activity
Parent terms: is a intramolecular oxidoreductase activity, interconverting aldoses and ketoses
